uterine fibroid
Homo sapiens, Harmonizome dataset DISEASES Text-mining Gene-Disease Association Evidence Scores

A benign tumor derived from smooth muscle tissue, also known as a fibroid tumor. They rarely occur outside of the UTERUS and the GASTROINTESTINAL TRACT but can occur in the SKIN and SUBCUTANEOUS TISSUE, probably arising from the smooth muscle of small blood vessels in these tissues.. A benign smooth muscle neoplasm arising from the body of the uterus. It is characterized by the presence of spindle cells with cigar-shaped nuclei, interlacing fascicles, and a whorled pattern.|An uncommon benign neoplasm arising from the bone. It is characterized by the presence of spindle-shaped or stellate chondrocytes, a lobulated growth pattern, myxoid stroma formation, and sometimes multinucleated giant cells. It has been associated with chromosomal rearrangement of 6q13 and 6q25 bands. The most common clinical symptom is mild, localized pain. (Experimental Factor Ontology, EFO_0000731)

Set type: disease
Association: gene-disease associations from automated text-mining of biomedical literature
Measurement: association by text-mining

Genes (220):
GNRH1, HMGA2, MED12, PGR, ESR1, RAD51B, IVL, FH, FAM9A, ZSCAN12, NFE2L1, CPXCR1, TSC2, BOD1, KPNA6, CHRAC1, PCNA, COMT, ISOC1, LHFPL3, MAP1LC3C, IGF1, VCAN, DCAF5, TNRC6B,
KLF11, ORC5, ADH1A, COG5, TRIP6, CRABP2, PCP4, CDK19, AP1S2, PCOLCE, VBP1, COX6C, SLC7A8, MAPK12, LHFPL6, NXF5, GDF10, CCNG1, KIF5C, TGFB3, FN1, CLEC2A, ESR2, CYP17A1, TET3,
CALD1, PLAAT3, CYP19A1, RGS7, RB1, CYP1A1, LAMB1, TAF1L, BCL2, TSC1, DNER, MIR363, HNRNPM, SMUG1, GLRA1, FMOD, ARSH, LPP, DLX6, LINC00207, CYP1B1, SPARCL1, GRIA2, PIK3R3, HMGA1,
TAP1, OXTR, MIR217, NR2F1, ADM, CDK2, BET1, RXFP1, MYBL1, YWHAG, POLE, PEPD, IGF2, ETS2, BAX, PTGER3, SERPINB5, GABRE, CRMP1, NCOR2, AHRR, NCBP1, RXFP2, CDK8, CCNC,
BAG6, DLEC1, TP63, PPP2R1A, DNTT, MMP3, SPTB, SMAD2, PLD1, CD34, TRPC4, SKI, TAB1, VAV2, INHBA, RAD51, ACTB, CYP2A13, EDNRA, AGTR2, FLCN, CASP3, TET1, EDN1, CTNNBIP1,
CUX1, DDX53, TP53, MMP1, SHBG, TIMP2, TRPM6, EGR1, ACTG1, ACVR1B, ZYX, CCNB2, COL4A2, PTCH2, MLLT3, TGFB1, SMAD3, NR2F2, S100G, S100A1, SOX18, PTGFR, PCDH11X, WNT7A, ESM1,
BCAN, HSD17B2, IL17B, CCND1, TGFBR2, DCX, FGF2, TNXB, PLD2, HDAC8, TNXA, TXNDC9, DIO2, DNMT3A, S100A11, MIR137, TAF1, PPP1R15A, GJA1, AR, LIFR, EXO1, SLC7A5, COL2A1, SLC16A1,
DPT, CCN4, CYP26A1, COL1A1, CCN2, PTHLH, CAPN6, VEGFA, TIMP1, SLC3A2, MTOR, CALCRL, LAMB3, TRPC3, GRB2, CYGB, MAGEC1, PDGFC, TRPM7, SRC, MRI1, EBAG9, KCNJ8, SOX4, YARS1,
CASP4, RHAG, MMP2, CCR4, TGFA, UBA52, BSG, TRPC1, AKAP13, SEPTIN5, IGFBP6, EBF1, FOS, SPHK1, MYF5, MCF2, MIB1, GFER, HSD17B1, SELENBP1
